Gene list: JHUEM3 ENDOMETRIUM
Species: Homo sapiens
Database: Enrichr library Cancer Cell Line Encyclopedia
Set type: genes highly expressed in a cancer cell line relative to other lines
Resource: https://portals.broadinstitute.org/ccle/home

Genes (84):
AAMDC, ABCB4, ABI3BP, ACSM5, ADAMTS9, ADGRF1, ADGRF4, ALG8, CDH6, CHRDL1, CLDN10, CLDN16, CLDN6, CLNS1A, CLSTN2, COL14A1, CRLF1, CSN2, CST1, CST2, CST5, CYP1B1-AS1, CYP27C1, DCAF12L1, DDIT4L,
DNAAF11, DRC10, DRC11, EFCAB13, ERICH5, FPR1, HTN1, HTN3, IL23A, INTS4, ITGB3, KCNK3, KCTD21, KRT23, LOC100133039, LOC100506108, LOC91948, LRRN4, MAL, MAOB, MMP7, MSR1, MXRA5, NARS2, NDUFC2,
NECAB1, NKAIN3, NKAIN4, NLRP10, NPFFR2, NPY1R, NRG3, NT5DC4, NUDT9, OLFML2B, PAPLN, PAQR5, PAX8, PLA1A, PLA2G7, PLEKHH2, RGS5, RIPPLY1, RNF183, RSF1, RYR3, SERPINA1, SHISA3, SLCO6A1, SMOC1,
SMR3B, SPON1, STATH, TENM4, TMEM130, USP35, VCAM1, VGLL4, VTCN1
